microRNA set: LARP7
Species: Homo sapiens
Database: miEAA, TransmiR Transcription factors precursor

microRNAs (899):
hsa-mir-7-1, hsa-mir-548aa-2, hsa-mir-4517, hsa-mir-6768, hsa-mir-6514, hsa-mir-6733, hsa-mir-6783, hsa-mir-4690, hsa-mir-5191, hsa-mir-4668, hsa-mir-7706, hsa-mir-7113, hsa-mir-17, hsa-mir-7150, hsa-mir-10392, hsa-mir-6889, hsa-mir-564, hsa-mir-6787, hsa-mir-320a, hsa-mir-3649, hsa-mir-4315-2, hsa-mir-4688, hsa-mir-580, hsa-mir-4651, hsa-mir-5583-2,
hsa-mir-6883, hsa-mir-1301, hsa-mir-562, hsa-mir-3615, hsa-mir-4763, hsa-mir-4795, hsa-mir-924, hsa-mir-1322, hsa-mir-4482, hsa-mir-6791, hsa-mir-5088, hsa-mir-4797, hsa-mir-1236, hsa-mir-7107, hsa-mir-5004, hsa-mir-196b, hsa-mir-3133, hsa-mir-24-1, hsa-mir-6739, hsa-mir-4771-2, hsa-mir-1289-1, hsa-mir-3940, hsa-mir-6886, hsa-mir-3127, hsa-mir-4685,
hsa-mir-935, hsa-mir-8089, hsa-mir-4674, hsa-mir-6846, hsa-mir-671, hsa-mir-1281, hsa-mir-486-1, hsa-mir-3165, hsa-mir-582, hsa-mir-505, hsa-mir-500b, hsa-mir-422a, hsa-mir-6849, hsa-mir-6854, hsa-mir-5090, hsa-mir-4315-1, hsa-mir-378d-2, hsa-mir-6741, hsa-mir-6771, hsa-mir-636, hsa-mir-6740, hsa-mir-3130-2, hsa-mir-449b, hsa-mir-550a-1, hsa-mir-652,
hsa-mir-933, hsa-mir-6772, hsa-mir-6812, hsa-mir-4755, hsa-mir-8066, hsa-mir-601, hsa-mir-5009, hsa-mir-6831, hsa-mir-11401, hsa-mir-4534, hsa-mir-6860, hsa-mir-4707, hsa-mir-7703, hsa-mir-4802, hsa-mir-3610, hsa-mir-1290, hsa-mir-4793, hsa-mir-425, hsa-mir-6894, hsa-mir-1539, hsa-mir-532, hsa-mir-7976, hsa-mir-942, hsa-mir-4757, hsa-mir-629,
hsa-mir-6822, hsa-mir-320b-1, hsa-mir-6766, hsa-mir-2467, hsa-mir-8063, hsa-mir-3194, hsa-mir-4710, hsa-mir-4440, hsa-mir-1226, hsa-mir-550a-3, hsa-mir-1307, hsa-mir-219a-1, hsa-mir-1537, hsa-mir-941-1, hsa-mir-4659a, hsa-mir-4654, hsa-mir-548e, hsa-mir-4296, hsa-mir-186, hsa-mir-4434, hsa-mir-4742, hsa-mir-607, hsa-mir-6816, hsa-mir-613, hsa-mir-4263,
hsa-mir-4724, hsa-mir-664a, hsa-mir-6081, hsa-mir-576, hsa-mir-6879, hsa-mir-4754, hsa-mir-6872, hsa-mir-3180-3, hsa-mir-500a, hsa-mir-320e, hsa-mir-6882, hsa-mir-5087, hsa-mir-92b, hsa-mir-4667, hsa-mir-29b-2, hsa-mir-7851, hsa-mir-6742, hsa-mir-5192, hsa-mir-5690, hsa-mir-6820, hsa-mir-6827, hsa-mir-5692c-2, hsa-mir-615, hsa-mir-6797, hsa-mir-3912,
hsa-mir-3655, hsa-mir-6758, hsa-mir-6509, hsa-mir-4657, hsa-mir-4485, hsa-mir-632, hsa-mir-6501, hsa-mir-4781, hsa-mir-3928, hsa-mir-3174, hsa-mir-4646, hsa-mir-6850, hsa-mir-8064, hsa-mir-548u, hsa-mir-4477a, hsa-mir-365a, hsa-mir-4723, hsa-mir-5001, hsa-mir-4660, hsa-mir-10400, hsa-mir-762, hsa-mir-4499, hsa-mir-1469, hsa-mir-941-2, hsa-mir-99a,
hsa-mir-5688, hsa-mir-107, hsa-mir-212, hsa-mir-5188, hsa-mir-1225, hsa-mir-4633, hsa-mir-1278, hsa-mir-586, hsa-mir-6786, hsa-mir-1915, hsa-mir-3960, hsa-mir-342, hsa-mir-6821, hsa-mir-6757, hsa-mir-548ar, hsa-mir-1294, hsa-mir-4680, hsa-mir-4766, hsa-mir-545, hsa-mir-3176, hsa-mir-2861, hsa-mir-6870, hsa-mir-101-1, hsa-mir-4672, hsa-mir-4721,
hsa-mir-7114, hsa-mir-1296, hsa-mir-4458, hsa-mir-1249, hsa-mir-1184-1, hsa-mir-5706, hsa-mir-150, hsa-mir-5091, hsa-mir-15b, hsa-mir-6747, hsa-mir-12121, hsa-mir-4653, hsa-mir-1207, hsa-mir-6793, hsa-mir-365b, hsa-mir-548al, hsa-mir-548v, hsa-mir-200c, hsa-mir-555, hsa-mir-5588, hsa-mir-559, hsa-mir-98, hsa-mir-1306, hsa-mir-3153, hsa-mir-4777,
hsa-mir-6873, hsa-mir-6079, hsa-mir-6090, hsa-mir-6825, hsa-mir-6717, hsa-mir-21, hsa-mir-6745, hsa-mir-1250, hsa-mir-5010, hsa-mir-6845, hsa-mir-6720, hsa-mir-4312, hsa-mir-7106, hsa-mir-1233-2, hsa-mir-3150a, hsa-mir-1238, hsa-mir-6867, hsa-mir-4768, hsa-mir-4435-1, hsa-mir-4748, hsa-mir-6799, hsa-let-7b, hsa-mir-4796, hsa-mir-6729, hsa-mir-621,
hsa-mir-378a, hsa-mir-3917, hsa-mir-1302-3, hsa-mir-5006, hsa-mir-132, hsa-mir-1302-10, hsa-mir-3163, hsa-mir-502, hsa-mir-5582, hsa-mir-3135a, hsa-mir-423, hsa-mir-7974, hsa-mir-146b, hsa-mir-1343, hsa-mir-6835, hsa-mir-6077, hsa-mir-6805, hsa-mir-335, hsa-mir-4691, hsa-mir-4799, hsa-mir-548c, hsa-mir-326, hsa-mir-3680-2, hsa-mir-9899, hsa-mir-1244-1,
hsa-mir-548aw, hsa-mir-6862-1, hsa-mir-4438, hsa-mir-4683, hsa-let-7i, hsa-mir-125a, hsa-mir-1255b-2, hsa-mir-6529, hsa-mir-6753, hsa-mir-548l, hsa-mir-195, hsa-mir-1304, hsa-mir-4644, hsa-mir-4640, hsa-mir-1224, hsa-mir-4734, hsa-mir-6865, hsa-mir-4785, hsa-mir-3646, hsa-mir-4642, hsa-mir-3973, hsa-mir-6770-1, hsa-mir-937, hsa-mir-661, hsa-mir-10393,
hsa-mir-3180-1, hsa-mir-5703, hsa-mir-181b-1, hsa-mir-10394, hsa-mir-590, hsa-mir-6124, hsa-mir-27b, hsa-mir-6794, hsa-mir-606, hsa-mir-4745, hsa-mir-6843, hsa-mir-3202-1, hsa-mir-3115, hsa-mir-6781, hsa-mir-660, hsa-mir-548at, hsa-mir-5787, hsa-mir-3618, hsa-mir-4258, hsa-mir-501, hsa-mir-548o-2, hsa-mir-4655, hsa-mir-583, hsa-mir-12114, hsa-mir-330,
hsa-mir-7111, hsa-mir-548n, hsa-mir-6730, hsa-mir-4424, hsa-mir-614, hsa-mir-3658, hsa-mir-12133, hsa-mir-1248, hsa-mir-6801, hsa-mir-6728, hsa-mir-6769b, hsa-mir-4731, hsa-mir-6719, hsa-mir-6133, hsa-mir-4749, hsa-mir-503, hsa-mir-6847, hsa-mir-3613, hsa-mir-33a, hsa-mir-6767, hsa-mir-620, hsa-mir-26b, hsa-mir-4729, hsa-mir-4800, hsa-mir-6834,
hsa-mir-10523, hsa-mir-128-1, hsa-mir-644a, hsa-mir-939, hsa-mir-8072, hsa-mir-6751, hsa-mir-765, hsa-mir-4278, hsa-mir-6748, hsa-mir-3661, hsa-mir-10525, hsa-mir-637, hsa-mir-99b, hsa-mir-938, hsa-mir-548t, hsa-mir-4508, hsa-mir-6779, hsa-mir-6848, hsa-mir-12132, hsa-mir-1268b, hsa-mir-6893, hsa-mir-198, hsa-mir-10522, hsa-mir-4709, hsa-mir-8078,
hsa-mir-16-1, hsa-mir-6857, hsa-mir-658, hsa-mir-6515, hsa-mir-8073, hsa-mir-3116-1, hsa-mir-3187, hsa-mir-6859-1, hsa-mir-3936, hsa-mir-452, hsa-mir-6750, hsa-mir-4425, hsa-mir-449c, hsa-mir-3939, hsa-mir-574, hsa-mir-10399, hsa-mir-4706, hsa-mir-3126, hsa-mir-7112, hsa-mir-3121, hsa-mir-1538, hsa-mir-611, hsa-mir-3122, hsa-mir-181a-2, hsa-mir-5581,
hsa-mir-548k, hsa-mir-4525, hsa-mir-12127, hsa-mir-609, hsa-mir-6790, hsa-mir-6721, hsa-mir-548j, hsa-mir-103a-2, hsa-mir-4695, hsa-mir-4442, hsa-mir-6871, hsa-mir-3913-1, hsa-mir-3183, hsa-mir-4444-1, hsa-mir-4479, hsa-mir-1237, hsa-mir-6084, hsa-mir-3143, hsa-mir-95, hsa-mir-6770-3, hsa-mir-593, hsa-mir-4775, hsa-mir-6877, hsa-mir-374a, hsa-mir-4514,
hsa-mir-6756, hsa-mir-4647, hsa-mir-7157, hsa-mir-4435-2, hsa-mir-5094, hsa-mir-4523, hsa-mir-497, hsa-mir-424, hsa-mir-7110, hsa-mir-5695, hsa-mir-9898, hsa-mir-4669, hsa-mir-4473, hsa-mir-6810, hsa-mir-1204, hsa-mir-4727, hsa-mir-196a-2, hsa-mir-3619, hsa-mir-3605, hsa-mir-484, hsa-mir-5189, hsa-mir-544b, hsa-mir-6089-1, hsa-mir-3159, hsa-mir-4467,
hsa-mir-6759, hsa-mir-6878, hsa-let-7a-3, hsa-mir-3164, hsa-mir-6829, hsa-mir-4469, hsa-mir-8075, hsa-mir-3175, hsa-mir-193a, hsa-mir-4728, hsa-mir-1256, hsa-mir-548f-3, hsa-mir-4260, hsa-mir-4639, hsa-mir-3140, hsa-mir-3146, hsa-mir-639, hsa-mir-10396a, hsa-mir-6516, hsa-mir-7-3, hsa-mir-8057, hsa-mir-3674, hsa-mir-556, hsa-mir-6737, hsa-mir-6864,
hsa-mir-6780a, hsa-mir-548s, hsa-mir-2278, hsa-mir-6858, hsa-mir-4761, hsa-mir-548am, hsa-mir-4256, hsa-mir-761, hsa-mir-106b, hsa-mir-6844, hsa-mir-1205, hsa-mir-148b, hsa-mir-29c, hsa-mir-638, hsa-mir-941-5, hsa-mir-6734, hsa-mir-3978, hsa-mir-4641, hsa-mir-4489, hsa-mir-7108, hsa-mir-4449, hsa-mir-101-2, hsa-mir-5194, hsa-mir-4511, hsa-mir-4714,
hsa-mir-3134, hsa-mir-3609, hsa-mir-3181, hsa-mir-339, hsa-mir-6752, hsa-mir-591, hsa-mir-6125, hsa-mir-5587, hsa-mir-876, hsa-mir-4744, hsa-mir-6806, hsa-mir-6869, hsa-mir-8082, hsa-mir-619, hsa-mir-4725, hsa-mir-597, hsa-mir-8085, hsa-mir-744, hsa-mir-6876, hsa-mir-3184, hsa-mir-6838, hsa-mir-7856, hsa-mir-6511b-1, hsa-mir-19a, hsa-mir-378j,
hsa-mir-4722, hsa-mir-22, hsa-mir-6743, hsa-mir-3611, hsa-mir-6732, hsa-mir-210, hsa-mir-5585, hsa-mir-3652, hsa-mir-19b-1, hsa-mir-6852, hsa-mir-642a, hsa-mir-4751, hsa-mir-30c-1, hsa-mir-1229, hsa-mir-12115, hsa-mir-3162, hsa-mir-4737, hsa-mir-4498, hsa-mir-4295, hsa-mir-548a-3, hsa-mir-6800, hsa-mir-4804, hsa-mir-6885, hsa-mir-1908, hsa-mir-4453,
hsa-mir-12118, hsa-mir-4676, hsa-mir-5584, hsa-mir-338, hsa-let-7e, hsa-mir-6785, hsa-mir-3173, hsa-mir-628, hsa-mir-4503, hsa-mir-4470, hsa-mir-4519, hsa-mir-3651, hsa-mir-1199, hsa-mir-6874, hsa-mir-1976, hsa-mir-6818, hsa-mir-6842, hsa-mir-1825, hsa-mir-7109, hsa-mir-4530, hsa-mir-6769a, hsa-mir-3196, hsa-mir-3064, hsa-mir-362, hsa-mir-7705,
hsa-mir-6736, hsa-mir-922, hsa-mir-3137, hsa-mir-320b-2, hsa-mir-1233-1, hsa-mir-3193, hsa-mir-25, hsa-mir-9986, hsa-mir-1183, hsa-mir-4999, hsa-mir-103a-1, hsa-mir-6895, hsa-mir-3199-2, hsa-mir-6837, hsa-mir-6132, hsa-mir-579, hsa-mir-4753, hsa-mir-3189, hsa-mir-873, hsa-mir-3677, hsa-mir-3650, hsa-let-7c, hsa-mir-2116, hsa-mir-93, hsa-mir-634,
hsa-let-7g, hsa-mir-6892, hsa-mir-3155a, hsa-mir-4645, hsa-mir-4422, hsa-mir-3128, hsa-mir-3120, hsa-mir-3136, hsa-mir-6824, hsa-mir-4716, hsa-mir-4747, hsa-mir-4673, hsa-mir-3188, hsa-mir-181a-1, hsa-mir-766, hsa-mir-3678, hsa-mir-6754, hsa-mir-1234, hsa-mir-10395, hsa-mir-224, hsa-mir-18a, hsa-mir-6716, hsa-mir-6840, hsa-mir-3180-5, hsa-mir-626,
hsa-mir-1910, hsa-mir-548as, hsa-mir-6833, hsa-mir-1302-2, hsa-mir-623, hsa-mir-616, hsa-mir-4726, hsa-mir-3941, hsa-mir-612, hsa-mir-1180, hsa-mir-4441, hsa-mir-1255a, hsa-mir-567, hsa-mir-548ac, hsa-mir-6830, hsa-mir-16-2, hsa-mir-6839, hsa-mir-3908, hsa-mir-4500, hsa-mir-4520-2, hsa-mir-1291, hsa-mir-3926-1, hsa-mir-12122, hsa-mir-6508, hsa-mir-6738,
hsa-mir-6512, hsa-mir-659, hsa-mir-657, hsa-mir-12119, hsa-mir-1302-11, hsa-mir-4677, hsa-mir-641, hsa-mir-4783, hsa-mir-4427, hsa-mir-3180-4, hsa-mir-7155, hsa-mir-4730, hsa-mir-625, hsa-mir-5003, hsa-mir-3614, hsa-mir-4292, hsa-mir-1302-9, hsa-mir-135b, hsa-mir-31, hsa-mir-4750, hsa-mir-3942, hsa-mir-4666a, hsa-mir-2277, hsa-mir-6513, hsa-mir-760,
hsa-mir-4515, hsa-mir-499a, hsa-let-7f-2, hsa-mir-454, hsa-mir-6762, hsa-mir-301a, hsa-mir-6789, hsa-mir-3160-1, hsa-mir-635, hsa-mir-4284, hsa-mir-5697, hsa-mir-6506, hsa-mir-941-4, hsa-mir-12136, hsa-mir-6727, hsa-mir-6780b, hsa-mir-181b-2, hsa-mir-4512, hsa-mir-23b, hsa-mir-943, hsa-mir-3192, hsa-mir-139, hsa-mir-6776, hsa-mir-6813, hsa-mir-1293,
hsa-mir-940, hsa-mir-5187, hsa-mir-2276, hsa-mir-4638, hsa-mir-4758, hsa-mir-6804, hsa-mir-570, hsa-mir-4687, hsa-mir-4663, hsa-mir-877, hsa-mir-1276, hsa-mir-3161, hsa-mir-4700, hsa-mir-4743, hsa-mir-558, hsa-mir-1292, hsa-mir-6853, hsa-mir-4738, hsa-mir-553, hsa-mir-361, hsa-mir-4767, hsa-mir-3657, hsa-mir-6851, hsa-mir-345, hsa-mir-6749,
hsa-mir-4648, hsa-mir-6826, hsa-mir-4784, hsa-mir-1227, hsa-mir-8077, hsa-mir-449a, hsa-mir-6726, hsa-mir-3654, hsa-mir-12130, hsa-mir-6859-3, hsa-mir-8086, hsa-mir-6836, hsa-mir-188, hsa-mir-627, hsa-mir-5047, hsa-mir-4285, hsa-mir-6798, hsa-mir-6868, hsa-mir-1252, hsa-mir-12129, hsa-mir-6510, hsa-mir-1243, hsa-mir-6802, hsa-mir-604, hsa-mir-15a,
hsa-mir-6505, hsa-mir-340, hsa-mir-1262, hsa-mir-301b, hsa-mir-4782, hsa-mir-581, hsa-mir-4635, hsa-mir-3909, hsa-mir-1277, hsa-mir-6841, hsa-mir-6803, hsa-mir-185, hsa-mir-1181, hsa-mir-643, hsa-mir-6735, hsa-mir-6890, hsa-mir-34a, hsa-mir-1206, hsa-mir-6862-2, hsa-mir-125b-2, hsa-mir-3198-2, hsa-mir-151a, hsa-mir-6819, hsa-mir-4480, hsa-mir-4665,
hsa-mir-4504, hsa-mir-6777, hsa-mir-33b, hsa-mir-4762, hsa-mir-30e, hsa-mir-27a, hsa-mir-1228, hsa-mir-4779, hsa-mir-6861, hsa-mir-6778, hsa-mir-324, hsa-mir-1285-1, hsa-mir-4664, hsa-mir-3190, hsa-mir-23a, hsa-mir-2909, hsa-mir-4306, hsa-mir-648, hsa-mir-3139, hsa-mir-24-2, hsa-mir-193b, hsa-mir-8055, hsa-mir-6866, hsa-mir-5093, hsa-mir-10397,
hsa-mir-4786, hsa-mir-140, hsa-mir-6070, hsa-mir-3662, hsa-mir-1178, hsa-mir-6817, hsa-mir-6755, hsa-mir-4474, hsa-mir-4741, hsa-mir-1303, hsa-mir-4516, hsa-mir-6887, hsa-mir-3648-2, hsa-mir-1843, hsa-mir-4637, hsa-mir-4658, hsa-mir-6880, hsa-mir-3671, hsa-mir-10398, hsa-mir-596, hsa-mir-548d-1, hsa-mir-554, hsa-mir-1287, hsa-mir-12117, hsa-mir-6075,
hsa-mir-4794, hsa-mir-4448, hsa-mir-4466, hsa-mir-6784, hsa-mir-1914, hsa-mir-1284, hsa-mir-6823, hsa-mir-130b, hsa-mir-6089-2, hsa-mir-6814, hsa-mir-3124, hsa-mir-1271, hsa-mir-3666, hsa-mir-5698, hsa-mir-3178, hsa-mir-6856, hsa-mir-4308, hsa-mir-1288, hsa-mir-6875, hsa-mir-28, hsa-mir-5696, hsa-mir-4733, hsa-mir-6832, hsa-mir-191, hsa-mir-153-1,
hsa-mir-6884, hsa-mir-3944, hsa-mir-1913, hsa-mir-6796, hsa-mir-3913-2, hsa-mir-550a-2, hsa-mir-3157, hsa-mir-3180-2, hsa-mir-4257, hsa-mir-92a-1, hsa-mir-149, hsa-mir-3158-1, hsa-mir-6773, hsa-mir-6815, hsa-mir-3138, hsa-mir-3684, hsa-mir-32, hsa-mir-4522, hsa-mir-20a, hsa-mir-6764, hsa-mir-6775, hsa-mir-6855, hsa-mir-4326, hsa-mir-711, hsa-mir-6511a-1,
hsa-mir-3177, hsa-mir-3620, hsa-mir-2110, hsa-mir-664b, hsa-mir-568, hsa-mir-647, hsa-mir-640, hsa-mir-5687, hsa-mir-624, hsa-mir-4681, hsa-mir-3691, hsa-mir-3191, hsa-mir-589, hsa-mir-26a-2, hsa-mir-4701, hsa-mir-6807, hsa-mir-4765, hsa-mir-491, hsa-mir-141, hsa-mir-941-3, hsa-mir-3692, hsa-mir-5684, hsa-mir-6888, hsa-mir-3197
